# pyrimidine nucleoside catabolic process

Organism: Bos taurus
Source: Gene Ontology annotations
Aspect: biological process
Evidence codes: IEA electronic annotation

The chemical reactions and pathways resulting in the breakdown of one of a family of organic molecules consisting of a pyrimidine base covalently bonded to a sugar ribose (a ribonucleoside) or deoxyribose (a deoxyribonucleoside).

Genes annotated directly (1):
- UPB1 (beta-ureidopropionase 1): involved in, IEA

Further genes annotated to more specific terms (2):
- UPP2 (uridine phosphorylase 2)
- UPP1 (uridine phosphorylase 1)

Identifier: GO:0046135
Synonyms: pyrimidine nucleoside breakdown; pyrimidine nucleoside catabolism; pyrimidine nucleoside degradation
Parent terms: is a pyrimidine nucleoside metabolic process; is a nucleoside catabolic process; is a pyrimidine-containing compound catabolic process
Child terms with annotated genes: pyrimidine ribonucleoside catabolic process (2)
